# Stem cell, Undefined, Gastric Cancer

Organism: Homo sapiens
Source: CellMarker 2.0
Tissue: Undefined
Condition: Gastric Cancer

Marker genes (2):
- CD44 (CD44 molecule (IN blood group)): experiment (PMID 26137071)
- DPP4 (dipeptidyl peptidase 4): reported as CD26; experiment (PMID 26137071)

Cell Ontology: CL:0000034
Papers: Surgically resected human tumors reveal the biological significance of the gastric cancer stem cell markers CD44 and CD26. Oncology letters 2015 (PMID 26137071)
